Autosomal Recessive Hereditary Spastic Paraplegia
Homo sapiens, Harmonizome dataset DisGeNET Gene-Disease Associations

Link: https://www.disgenet.org/browser/0/1/0/C0751603
Set type: disease
Association: gene-disease associations curated from genetic association studies
Measurement: genetic association by data aggregation from genome-wide association and other genetic association studies

Genes (18):
PQBP1, AP4M1, DDHD2, C19orf12, SPART, SPG11, GBA2, TECPR2, AP4B1, SPTAN1, SPG7, CAPN1, AFG3L2, PNPLA6, DDHD1, FA2H, ZFYVE26, CYP7B1
